# PIP(16:0/20:4(5Z,8Z,11Z,14Z))

Organism: Homo sapiens
Source: Harmonizome dataset HMDB Metabolites of Enzymes
Set type: metabolite
Association: protein-metabolite associations by manual literature curation
Measurement: association by literature curation

Genes (80):
- ACAP1 (ArfGAP with coiled-coil, ankyrin repeat and PH domains 1)
- ASAP1 (ArfGAP with SH3 domain, ankyrin repeat and PH domain 1)
- ATP10A (ATPase phospholipid transporting 10A (putative))
- ATP10B (ATPase phospholipid transporting 10B (putative))
- ATP10D (ATPase phospholipid transporting 10D (putative))
- ATP11A (ATPase phospholipid transporting 11A)
- ATP11B (ATPase phospholipid transporting 11B (putative))
- ATP11C (ATPase phospholipid transporting 11C (ATP11C blood group))
- ATP8A1 (ATPase phospholipid transporting 8A1)
- ATP8A2 (ATPase phospholipid transporting 8A2)
- ATP8B1 (ATPase phospholipid transporting 8B1)
- ATP8B2 (ATPase phospholipid transporting 8B2)
- ATP8B3 (ATPase phospholipid transporting 8B3)
- ATP8B4 (ATPase phospholipid transporting 8B4 (putative))
- ATP9A (ATPase phospholipid transporting 9A)
- CAVIN2 (caveolae associated protein 2)
- INPP5D (inositol polyphosphate-5-phosphatase D)
- INPPL1 (inositol polyphosphate phosphatase like 1)
- PIGA (phosphatidylinositol glycan anchor biosynthesis class A)
- PIGB (phosphatidylinositol glycan anchor biosynthesis class B)
- PIGC (phosphatidylinositol glycan anchor biosynthesis class C)
- PIGF (phosphatidylinositol glycan anchor biosynthesis class F)
- PIGG (phosphatidylinositol glycan anchor biosynthesis class G (EMM blood group))
- PIGH (phosphatidylinositol glycan anchor biosynthesis class H)
- PIGL (phosphatidylinositol glycan anchor biosynthesis class L)
- PIGM (phosphatidylinositol glycan anchor biosynthesis class M)
- PIGN (phosphatidylinositol glycan anchor biosynthesis class N)
- PIGO (phosphatidylinositol glycan anchor biosynthesis class O)
- PIGQ (phosphatidylinositol glycan anchor biosynthesis class Q)
- PIGS (phosphatidylinositol glycan anchor biosynthesis class S)
- PIGT (phosphatidylinositol glycan anchor biosynthesis class T)
- PIGU (phosphatidylinositol glycan anchor biosynthesis class U)
- PIGV (phosphatidylinositol glycan anchor biosynthesis class V)
- PIGW (phosphatidylinositol glycan anchor biosynthesis class W)
- PIGX (phosphatidylinositol glycan anchor biosynthesis class X)
- PIGY (phosphatidylinositol glycan anchor biosynthesis class Y)
- PIGZ (phosphatidylinositol glycan anchor biosynthesis class Z (Gwada blood group))
- PIK3C3 (phosphatidylinositol 3-kinase catalytic subunit type 3)
- PIK3CA (phosphatidylinositol-4,5-bisphosphate 3-kinase catalytic subunit alpha)
- PIK3CB (phosphatidylinositol-4,5-bisphosphate 3-kinase catalytic subunit beta)
- PIK3CD (phosphatidylinositol-4,5-bisphosphate 3-kinase catalytic subunit delta)
- PIK3CG (phosphatidylinositol-4,5-bisphosphate 3-kinase catalytic subunit gamma)
- PIP4P1 (phosphatidylinositol-4,5-bisphosphate 4-phosphatase 1)
- PIP4P2 (phosphatidylinositol-4,5-bisphosphate 4-phosphatase 2)
- PISD (phosphatidylserine decarboxylase)
- PITPNA (phosphatidylinositol transfer protein alpha)
- PITPNB (phosphatidylinositol transfer protein beta)
- PITPNC1 (phosphatidylinositol transfer protein cytoplasmic 1)
- PITPNM1 (phosphatidylinositol transfer protein membrane associated 1)
- PITPNM2 (phosphatidylinositol transfer protein membrane associated 2)
- PITPNM3 (PITPNM family member 3)
- PLA1A (phospholipase A1 member A)
- PLCB1 (phospholipase C beta 1)
- PLCB2 (phospholipase C beta 2)
- PLCB3 (phospholipase C beta 3)
- PLCB4 (phospholipase C beta 4)
- PLCD1 (phospholipase C delta 1)
- PLCD3 (phospholipase C delta 3)
- PLCD4 (phospholipase C delta 4)
- PLCE1 (phospholipase C epsilon 1)
- PLCG1 (phospholipase C gamma 1)
- PLCG2 (phospholipase C gamma 2)
- PLCH1 (phospholipase C eta 1)
- PLCH2 (phospholipase C eta 2)
- PLCXD1 (phosphatidylinositol specific phospholipase C X domain containing 1)
- PLCXD2 (phosphatidylinositol specific phospholipase C X domain containing 2)
- PLCXD3 (phosphatidylinositol specific phospholipase C X domain containing 3)
- PLCZ1 (phospholipase C zeta 1)
- PLEKHA8 (pleckstrin homology domain containing A8)
- PLSCR1 (phospholipid scramblase 1)
- PLSCR2 (phospholipid scramblase 2)
- PLSCR3 (phospholipid scramblase 3)
- PLSCR4 (phospholipid scramblase 4)
- PLSCR5 (phospholipid scramblase family member 5)
- PLTP (phospholipid transfer protein)
- PREX1 (phosphatidylinositol-3,4,5-trisphosphate dependent Rac exchange factor 1)
- PTDSS1 (phosphatidylserine synthase 1)
- PTDSS2 (phosphatidylserine synthase 2)
- PTEN (phosphatase and tensin homolog)
- TPTE2 (transmembrane phosphoinositide 3-phosphatase and tensin homolog 2)

Link: http://www.hmdb.ca/metabolites/HMDB09931
